Zobellia galactanivorans: curated Gene Ontology annotations
Source: UniProt-GOA
Evidence codes: EXP inferred from experiment; IDA direct assay; ND no data; TAS traceable author statement

beta-agarase activity (molecular function, GO:0033916)
- agaA (Beta-agarase A): enables, IDA PMID:15456406
- agaB (Beta-agarase B): enables, IDA PMID:15456406; enables, EXP PMID:22778272

hydrolase activity, hydrolyzing O-glycosyl compounds (molecular function, GO:0004553)
- porB (Beta-porphyranase B): enables, IDA PMID:20376150
- porA (Beta-porphyranase A): enables, IDA PMID:20376150

iota-carrageenase activity (molecular function, GO:0033952)
- cgiA (Iota-carrageenase): enables, EXP PMID:10934194

molecular_function (molecular function, GO:0003674)
- datA (branched-chain-amino-acid transaminase): enables, ND

protein homodimerization activity (molecular function, GO:0042803)
- agaB: enables, IDA PMID:15456406

cell outer membrane (cellular component, GO:0009279)
- agaB: located in, TAS PMID:15456406

cellular_component (cellular component, GO:0005575)
- datA: is active in, ND

extracellular region (cellular component, GO:0005576)
- agaA: located in, IDA PMID:15456406
- cgiA: located in, EXP PMID:10934194

biological_process (biological process, GO:0008150)
- datA: involved in, ND

carbohydrate metabolic process (biological process, GO:0005975)
- agaA: involved in, IDA PMID:15456406
- porB: involved in, IDA PMID:20376150
- agaB: involved in, IDA PMID:15456406
- porA: involved in, IDA PMID:20376150
